# appendix

Organism: Homo sapiens
Source: Harmonizome dataset HPA Tissue Gene Expression Profiles
Set type: tissue
Association: gene-tissue associations by differential expression of gene across tissues
Measurement: gene expression by RNA-seq

A narrow blind tube usually about three or four inches (7.6 to 10.2 centimeters) long that extends from the cecum in the lower right-hand part of the abdomen, has much lymphoid wall tissue, normally communicates with the cavity of the cecum, and represents an atrophied terminal part of the cecum. (BRENDA Tissue and Enzyme Source Ontology, BTO_0000084)

High expression (887):
ETV3L, RRP15, LILRA3, NAIP, FPR2, ACOD1, DQX1, CLEC4A, TYMP, FTH1, SBNO2, IL4I1, PSMA1, DICER1, MS4A6E, TNIP3, USB1, LILRB3, MADCAM1, CCR2, ADGRE2, NAMPTP1, SOD2, RNF149, CKLF-CMTM1,
CLEC6A, VENTX, SOCS4, CXCL10, NAMPT, LILRB2, C3AR1, CNEP1R1, CD300LB, LILRA1, CSNK1A1L, CD300E, DRD5, INSL3, CACNA2D4, TLR2, NLRC4, PILRA, FCGR1BP, TLR1, CXCL5, ERICH1, LILRB1, MEFV, FCGR1A,
GBP5, SMC1A, PIGW, LILRA6, TLR8, GABRR2, HEATR3, VIP, CXCR1, FCGR3B, CLEC7A, SH2D2A, FCGR2A, TNFAIP6, TIMP1, TNFRSF10C, LILRA5, PLSCR1, IRGM, ZNF267, FFAR2, CXCL11, FKSG49, ITGAX, PPAN,
CD274, SIRPB1, ZNF705A, IL22, HCG27, SIGLEC9, IFI30, CCR1, PI15, CASS4, TAF1D, EIF5AL1, SIGLEC10, THBS1, DSE, LINC02915, AANAT, FFAR3, GAL, CXCR2, DCAF4L1, TNFSF4, HAPLN3, ZBTB32, LILRB4,
IL11, PROK2, POLR1G, PUS7L, GPR84, TICAM2, DPP9, NFKB2, TMEM167A, PUS1, SMIM3, RTEL1-TNFRSF6B, TLR6, NMI, SIRPB2, FPR1, GCA, OR4F21, RFPL4A, C9orf72, ZNF200, CLEC4D, ST3GAL2, FYB1, CCR5,
JAK3, FCN1, TNC, ADAMTSL4-AS1, CD84, CYTH4, TMA16, CLEC4E, EIF2S1, CSF3R, C3orf36, DHH, FOXP3, HCK, FCAR, GPR42, IL17RA, SPOUT1, DLEU7, KDM6B, CLEC5A, SPATC1, STAT1, VCAN, GCNT7,
CD86, RPL17-C18orf32, DNAH17, MMP25, SLA, PTAFR, CRLF2, TNFSF13B, SOCS1, C5AR1, SIGLEC5, L1TD1, MSL3, ADCYAP1, CTLA4, ARRB2, CYB5R4, MARS1, TDO2, NEDD8-MDP1, UGGT1, ACTB, LYAR, MAK16, VPS9D1,
NOXO1, SIGLEC14, FNDC7, PTPN2, RPL12, JAML, TNFAIP3, UBE2G2, SLAMF8, HNRNPA3, WASHC4, GBP1, TRAF3, SAMSN1, TNFRSF1B, TXNDC2, SLC12A9, SNRPA1, CEACAM3, MILR1, DMXL2, GPR183, TREM1, CXCL9, COX6B2,
SSR1, NFAM1, TLR4, LAP3, XPO6, HTR6, P2RY13, DAZAP1, OSM, TNFRSF8, GLIPR1, CCR7, IL1B, CCL19, GAPT, PEAK3, ZPBP2, MMP10, YTHDC2, CYBB, RASA2, RANBP1, ACTR2, TEX22, GPR132,
DDX21, MNDA, AQP9, SIGLEC7, NOS2, RASGRP4, CALHM6, NCF2, FCRL4, ADGRG3, PLXNC1, SNRPF, ZSCAN5C, CCDC71L, SELENOH, IL17A, ZNF397, SEC31B, IL10, EMILIN2, CD163, CCR4, WDR4, IRAK4, HEATR1,
ITGAM, GPATCH2L, FKBP14, TREML4, AMPD2, CHRDL2, CEP72, ADGRE3, MS4A14, CMTM2, FKBP15, SRGN, MKNK1, CEACAM4, LRRC25, PIF1, MCEMP1, NLRP12, IFNG, GTF2H2, DDX46, APOBEC3A, SIRPA, NLRP3, RRP1,
S100Z, H4C1, UBE2Q1, PUM3, MYO1F, CSNK1G2, WAS, TBXAS1, IGSF6, CBL, TDRD6, CCR8, RGS1, BCL2A1, XRN1, CASP5, LINC01547, FAM215A, IL13, ST8SIA4, NBN, TRAT1, TRAF1, NACA2, GTF2H4,
IL7R, FGR, ATP13A1, CD80, HYOU1, MARCO, GINS4, CXorf65, LILRA2, SAMD9L, MITD1, YKT6, CSF2RB, RARRES1, NSMAF, ITK, IL6R, HELB, CD5, PRAM1, RGS18, NABP1, CSF3, CCL22, ITGA5,
CR1, SLFN12L, SP110, LBP, SLC16A6, IL18R1, COX19, KPNB1, CCT6A, NOP16, CHI3L2, PVRIG, TET2, CD14, SERPINA9, ZNF80, CXCL8, GPR65, LRRC69, RPL9, GPATCH4, KCNH4, C19orf38, PARP14, GPR141,
LINS1, AIF1, FGL2, JAK2, SPDL1, SLC11A1, PMCH, CD53, PTX3, ZNF653, VASH2, MMP3, SP140L, IL13RA2, WIPF1, IGFLR1, IL27, MCUB, PRPF38B, LOC399716, CLK2, SHKBP1, PSMD13, PSMD11, TAP2,
BATF, CCDC82, PAPOLB, APBB1IP, RHBDF2, RMP64, GPAT4, SKIL, USP15, CD1D, SLAMF9, ANKRD12, RIGI, LCP2, M6PR, CYRIB, MSC, FGD2, ADAM8, WARS1, OR56B4, SPDYE1, CARD8, SAMHD1, RNF213,
THEMIS2, LST1, CYBC1, PSMC6, CBFB, PTPRC, CD300A, IFNAR2, RAB39A, TMF1, MLKL, RASAL3, CARD9, IL26, GNL3L, MANF, UBD, CD300C, RTEL1, MEF2B, BIRC3, POTEF, CCL17, FOXD4L1, CATSPER1,
LTB, GNAT2, CCL7, SLC2A6, DCLRE1B, EHBP1L1, ZFP69B, SLC9A8, SIRPD, SLX4, C5orf58, SIPA1, ZGRF1, TBXT, IL31RA, PASK, TSC22D3, PTPRJ, GBGT1, LIPN, HSP90B1, SNX20, NME2, TMX3, IL21R,
TAF10, LYN, AMPD3, LAT, ZNF223, SLAMF1, KHDC3L, DENND4B, LSG1, MPEG1, DTX3L, SPI1, ARAP1, PANX1, CHMP7, CPSF2, DDX60L, LY96, NMT1, HIF1A, REL, MOB1A, GMIP, MCL1, NLRP4,
SHISAL2A, IVNS1ABP, WDR36, CEMIP, DPH2, NSUN2, TIPE2, PDE4B, OLR1, FMNL1, VARS1, BEST1, ITGB2, SLC25A40, PLA2G2C, DLEU2L, VCP, TMPPE, IL18RAP, PPIAL4G, TASL, TAP1, TNFSF11, TNFSF8, ZC3H12D,
RBL1, GP5, NOP56, ZNF107, BMP2K, PHOX2A, GPR171, SMAP2, CRLF3, LINC01465, CLEC17A, SLC36A4, CARMIL2, ADPGK, WDR46, BRD4, G2E3, STK4, STX16, PLAUR, FUS, NUP62, ARHGEF1, FBXO38, ZNF101,
YIF1B, CLEC2D, RRP7A, GPR19, LTA, AICDA, POGLUT1, H3-5, IPO4, SCIMP, NAGA, ANKRD30BL, DCAF13, NIP7, NOD2, EXOSC3, PTPRE, LPXN, KRR1, GFPT2, FMNL3, IL17REL, LRRK1, PGS1, DHX37,
LCT, RNASE10, GBP4, C5AR2, PIK3R5, PARP9, POLR3K, PARP10, MFSD1, DCK, POLR2B, DEF8, ADAM19, PTGIR, SDF2L1, PRPH, KLHL6, BTLA, ZAP70, ENTHD1, UTP23, ARHGAP30, UBE2NL, OR2B11, SMCHD1,
GPRIN3, NEMP2, ZDHHC8, CHRNA3, AIM2, ACTR3, TCF7, CCL23, MS4A12, CD28, OSCAR, AP2S1, IL4R, KCNK13, GNB1L, HSF5, LAIR1, WDHD1, WDR43, CD6, ADAMTS8, CGAS, SAA2, PTPRCAP, CNOT9,
VAV1, RNF111, FGF5, DNTTIP2, TRAF2, BTN2A2, ADORA2A, LCK, TTF2, IL24, ENTR1, PTPN1, HNRNPA2B1, SLC25A19, SERPINB9, NIFK, PWP2, IRF2, ANKLE2, CD40, PBX4, GPR174, LSM6, SRM, RRS1,
LCP1, FCRL1, IKZF3, FLT3LG, IL18BP, ZBTB14, CAP1, ZBTB24, GIMAP4, ZNF831, CLEC12A, RNFT1, EPGN, CD7, GXYLT1, DERL1, PFAS, XPOT, SGTB, FBXO43, LAT2, CASP4, PLEKHO1, TNFRSF6B, LINC02908,
IDO1, POU2F2, SPOCD1, C5orf47, NFKBID, UBE2N, EFTUD2, MYBL1, OSTM1, GPR152, SIT1, CR2, SMG9, UTP6, PAK2, ASGR2, TLR9, LINC02909, CHD1, ERFE, UBASH3A, IL12RB1, TRMT1, BCL2L12, GPR18,
SPDYE3, PIK3IP1, CALB1, PARP15, CSF1R, FOXD4L4, TRAF3IP3, CD19, SUGT1, EVI2A, AP5B1, GRAMD1A, MON1B, CD3G, FERRY3, SLC25A10, ADCY7, GNG10, GCSAM, PSTPIP1, FCRL3, NAA15, IL27RA, TREML1, ATAD3B,
CIITA, HK3, WDR1, H4C9, CD70, DUS3L, HCLS1, LAMP3, BAZ1A, TFEC, MTRF1, MYO9B, LACC1, ARHGAP22, RNGTT, ANKRD44, BATF3, SIRPG, ARPC4-TTLL3, EFCAB5, DOCK10, FCRL2, CLDN14, SELPLG, RUMY2,
CIP2A, ATG12, COTL1, SUB1, TBC1D31, EED, RUFY1, NRDC, TIGAR, RGS13, TRIM56, OPN1SW, IFITM2, CACYBP, NFE2, RPL22L1, NCKAP1L, FCGR3A, LCN8, TLR10, LMNB1, TNFRSF13C, MTHFD2, LILRA4, RGL4,
R3HDM4, RECQL, CXCL3, CNOT6L, PLA2G7, LEP, CYTH1, IRAK3, NOP2, FPR3, SP140, BCAS4, TIGIT, SELL, ACAP1, ZDHHC18, MS4A1, TNFRSF9, IFIH1, CD40LG, ADGRE1, RBM25, WNT1, GIMAP5, ATM,
P2RY6, IFNGR1, GBP2, TOP1, SEMA4D, VPREB3, SSH2, PDCD1, ENTPD4, RP2, DENND3, CD300LF, KDM2B, WDR88, RIPOR2, IRAG2, MAP4K1, CYTIP, CSF2RA, H2AC7, CFLAR, RELT, PSMA8, MMP19, SH3BP2,
POLD1, CD226, CBY3, ACAP2, HTR3A, TMEM156, RABGGTB, RUMY3, ARID3A, PREX1, IL2RA, VHL, GGA3, FAM91A1, NOL8, BTK, MALT1, ZC3H18, CD2, CSK, PLEKHA2, LEF1, GIMAP2, TMC8, MYO1G,
PIK3CD, PLCB2, EVL, SYNRG, PYHIN1, UBE2D1, S100A12, FCHO1, PPP2R3C, LYSMD2, BOLA2, PAX5, TRIP12, PATL2, GIMAP1, STK17A, SMCO2, KRI1, FBRS, CD3D, TAF15, TTC24, FGD3, ATXN2L, DOCK8,
HLA-DOB, ADAP2, GNB4, SNRPB2, PLA2G2D, ANKRD33, DOK2, FCRLA, ZMYND15, MCM6, LRRK2, P2RX5, FCMR, FDCSP, BID, ETS1, STAT2, RUMY1, ADAR, RNASE2, SLC24A4, RAP1B, SMC2, SLAMF6, DLL3,
DOK3, STAP1, IRAK1, TCOF1, CNN2, RPAP3, RNF44, TMC6, APBA3, IKBKE, HCST, CORO1A

Low expression (186):
CNDP1, PDF, ST20-AS1, FTCD, CLCNKB, ECT2L, FIS1, AMHR2, CABP7, FAM178B, PTGR3, CLXN, FZD9, NPIPB15, PPP1R1C, PDXP, GRK4, PGAM2, SPAG17, DHDH, DCANP1, SPMIP6, PNMT, GJB5, PRSS45P,
MROH7-TTC4, KLHDC2, NPFF, SLC25A26, CCNB1IP1, AIG1, ST7-OT4, OR1L8, OR2C1, BSDC1, MAP3K15, CRADD, CNIH3, SPATA22, LINC02897, ADAMTS13, APOM, TULP2, ANGPTL5, NXNL2, SAXO5, KCNJ16, AMBP, OR7D2, FAHD2A,
PICK1, GSTT1, GGN, GAS2, MAG, SCAPER, ZDHHC11, LMOD2, MIMS2, ATP1B2, ANKRD2, PEX7, GSTA4, TXNRD3, EIF4EBP3, C1ORF134, GPR12, C22orf31, CKM, ZNF559-ZNF177, USP30, TEKT4, NDRG2, HERC2, VTCN1,
MED9, IGSF5, SMIM19, FATE1, FYB2, PEBP1, CTSF, FOXO6, ANO4, INSR, ZDHHC11B, CYB5D2, TAS2R31, FGF14, NFS1, VN1R1, SIM2, GAS2L2, TEX2, CLTRN, PHLPP1, DSCAML1, TRIM45, PMM1, LDHC,
PDK2, LRRC28, TTR, IMMP2L, PRDX2, FBXL9P, TMEM40, ALG14, LMO7DN, C8orf34, GOLGA6A, TPPP, CCL27, GPHN, CLUL1, CIMIP6, TPRG1L, EPHX1, FGG, HYKK, ACSM2B, SKOR1, PINK1, AAMDC, SHPK,
ZNF433, AMFR, BCAS3, SCGB1D2, RNF148, RP1L1, H1-0, MXI1, IQUB, CDKL5, RAB4A, BBOX1, CA10, COA8, SPATA46, FBXW4, OPHN1, ZSCAN1, C6orf58, ST7, OXR1, C8orf44-SGK3, MEI4, ZMYND12, CD164L2,
KIF9, CRISP3, GAD1, EQTN, LINC01118, PRSS42P, PAMR1, NMRK2, XIRP2, ALOXE3, DCAF8, MRPS2, TOMM20, THAP9, KIAA1191, TRDN, FAM149A, PER3, CCT6B, TMEM205, DNAH12, SPAG6, ATRNL1, KRT4, IQCK,
NENF, C1QTNF4, ANGPTL8, FN3K, PIK3C2G, NDUFA10, HSFX1, RNASE7, HDAC11, ZFP57, SDHD
